# Frog-leg posture

Organism: Homo sapiens
Source: Human Phenotype Ontology gene annotations

A type of rest posture in an infant that indicated a generalized reduction in muscle tone. The hips are flexed and the legs are abducted to an extent that causes the lateral thigh to rest upon the supporting surface. This posture is said to resemble the legs of a frog.

Genes with this phenotype in their diseases (3):
- RYR1 (ryanodine receptor 1): Congenital multicore myopathy with external ophthalmoplegia (ORPHA:98905, occasional); Benign Samaritan congenital myopathy (ORPHA:324581, occasional)
- POLR2A (RNA polymerase II subunit A): neurodevelopmental disorder with hypotonia and variable intellectual and behavioral abnormalities (OMIM:618603, 10/15)
- DLAT (dihydrolipoamide S-acetyltransferase): Pyruvate dehydrogenase E2 deficiency (ORPHA:79244, frequent)

Identifier: HP:0031139
Parent terms: is a Hypotonia
